# negative regulation of epithelial to mesenchymal transition (GO:0010719)

Organism: Rattus norvegicus
Source: miEAA, GO Annotations mature

microRNAs (1):
- rno-miR-31a-5p
